Gene set: tail morphology variant WBPhenotype:0000073
Species: Caenorhabditis elegans
Database: WormEnrichr library Phenotypes WormBase 2018
Set type: genes associated with a phenotype

Genes (46):
aps-2 ash-2 C08F8.10 cdh-3 ceh-43 cept-1 deg-3 dpy-23 ech-7 exc-9 F29B9.5 hacd-1 hda-1 let-19 let-420 let-437 lin-17 mab-9 mag-1 mdf-2 mdt-15 nhr-25 nhr-27 nhr-49 nhr-67
nob-1 paqr-2 pcyt-1 peb-1 pis-1 pyr-1 rbbp-5 set-16 sptf-3 sqt-3 tbx-9 tra-1 tra-2 tra-3 ubc-12 ubc-14 ubc-9 utx-1 vab-11 vab-7 wdr-5.1
